# familial encephalopathy with neuroserpin inclusion bodies

Organism: Caenorhabditis elegans
Source: Alliance of Genome Resources disease annotations
Evidence codes: IEA electronic annotation; IMP mutant phenotype

A neurodegenerative disease that is characterized by intraneuronal inclusions of mutant neuroserpin resulting in progressive encephalopathy, dementia and seizures and has material basis in a mutation in the SERPINI1 gene inherited in an in autosomal dominant pattern.

Associated genes (4):
- srp-2 (Serpin domain-containing protein): implicated, IMP (hhIs76) PMID:23335331; IMP (hhIs77) PMID:23335331 | implicated via orthology, IEA based on SERPINI1 (Hsa), Serpini1 (Mmu)
- srp-3 (Serpin domain-containing protein): implicated via orthology, IEA based on SERPINI1 (Hsa)
- srp-8 (Serpin domain-containing protein): implicated via orthology, IEA based on SERPINB7 (Hsa)
- srp-7 (Serpin domain-containing protein): implicated via orthology, IEA based on SERPINB7 (Hsa)

Shown not to apply (1):
- srp-2 : not implicated, IMP PMID:25786854

Identifier: DOID:0050831
Synonyms: familial dementia with neuroserpin inclusion bodies; familial encephalopathy with Collins bodies; FENIB; SERPINI1-related disorder
Parent terms: is a autosomal dominant disease; is a Nervous System Heredodegenerative Disorders; is a Myoclonic Epilepsies
